Organism: Saccharomyces cerevisiae
Source: YeastEnrichr library GO Molecular Function 2018
Set type: genes annotated to a Gene Ontology molecular function

Genes (20):
ALY1, ALY2, ART5, CDC53, CSR2, CUL3, ECM21, LDB19, NPL4, ROD1, ROG3, RPL40A, RPL40B, RPS31, RUB1, SNA2, SNA3, UBC4, UBC5, YIL001W

Gene list: ubiquitin protein ligase binding (GO:0031625)
